ATG12 (Homo sapiens): relations recorded in curated interaction databases

ATG12 interacts with AFG3L2 (BioGRID) [PMID 34079125]; AIMP1 (BioGRID) [PMID 35271311]; APP (BioGRID) [PMID 21832049]; ATG10 (IntAct/BioGRID/HPRD) [PMID 12482611, 17353931, 26186194, 28514442, 33961781]; ATG101 (BioGRID) [PMID 23392225]; ATG13 (BioGRID) [PMID 23392225]; ATG16L1 (IntAct/BioGRID/HPRD) [PMID 12665549, 17353931, 20562859, 27875067, 29634390, 30196744 and 6 more]; ATG3 (IntAct/DIP/BioGRID) [PMID 11825910, 17353931, 20562859, 20723759, 23202584, 24186333 and 6 more]; ATG4B (IntAct/BioGRID) [PMID 20562859]; ATG5 (IntAct/DIP/BioGRID/HPRD) [PMID 12482611, 12665549, 17353931, 17709747, 20562859, 22342342 and 7 more]; ATG7 (IntAct/BioGRID/HPRD) [PMID 11096062, 12482611, 20562859, 28253953]; ATP5F1B (BioGRID) [PMID 34079125]; AUP1 (IntAct/BioGRID) [PMID 17353931]; BCL2 (BioGRID) [PMID 22152474]; BECN1 (IntAct) [PMID 20562859]; BIRC5 (BioGRID) [PMID 31612776]; CANT1 (BioGRID) [PMID 34079125]; CAV1 (BioGRID) [PMID 24727585]; CCDC12 (BioGRID) [PMID 33961781]; CCDC59 (IntAct) [PMID 17353931]; CDC37 (IntAct) [PMID 17353931]; CHTOP (IntAct) [PMID 17353931]; CPD (BioGRID) [PMID 34079125]; CRX (IntAct/BioGRID) [PMID 25416956]; DDX6 (IntAct) [PMID 17353931].
ATG12 interacts with DHX36 (IntAct/BioGRID) [PMID 17353931]; DOCK9 (IntAct/BioGRID) [PMID 23414517]; E2F1 (BIND) [PMID 12808131]; EBLN2 (IntAct) [PMID 17353931]; EIF3A (IntAct) [PMID 17353931]; EIF3E (IntAct) [PMID 17353931]; EMC8 (BioGRID) [PMID 35271311]; EPB41L5 (IntAct) [PMID 17353931]; EPHA2 (BioGRID) [PMID 34079125]; EPRS1 (IntAct) [PMID 17353931]; ESR2 (BioGRID) [PMID 36223738]; EXOC4 (IntAct/BioGRID) [PMID 21241894]; FADD (BioGRID) [PMID 15778222]; FLOT2 (BioGRID) [PMID 34079125]; GABARAP (IntAct/BioGRID) [PMID 20562859]; GCC2 (BioGRID) [PMID 34079125]; GGA3 (BioGRID) [PMID 34079125]; GOLGA4 (BioGRID) [PMID 34079125]; GOLGB1 (BioGRID) [PMID 34079125]; H2BC10 (IntAct) [PMID 17353931]; H2BC4 (IntAct) [PMID 17353931]; H2BC6 (IntAct) [PMID 17353931]; H2BC7 (IntAct) [PMID 17353931]; H2BC8 (IntAct) [PMID 17353931]; HGS (BioGRID) [PMID 34079125].
ATG12 interacts with HNRNPA0 (IntAct) [PMID 17353931]; HNRNPA3 (IntAct) [PMID 17353931]; HNRNPAB (IntAct) [PMID 17353931]; HNRNPUL1 (IntAct) [PMID 17353931]; HTT (IntAct) [PMID 20417604]; IARS2 (BioGRID) [PMID 34079125]; IER2 (IntAct/BioGRID) [PMID 32296183]; IFIH1 (IntAct/DIP) [PMID 17709747]; IGF2R (BioGRID) [PMID 34079125]; KRT31 (IntAct) [PMID 17353931]; KRT37 (BioGRID) [PMID 33961781]; KRT82 (IntAct) [PMID 17353931]; KRTAP4-12 (IntAct/BioGRID/HPRD) [PMID 16189514]; KXD1 (BioGRID) [PMID 33961781]; LMNB1 (IntAct) [PMID 17353931]; MAP1B (IntAct/BioGRID) [PMID 20562859]; MAP1LC3B (BioGRID) [PMID 31006538]; MAVS (IntAct/DIP/BioGRID) [PMID 17709747, 22749352]; MAX (BIND) [PMID 12808131]; MCL1 (BioGRID) [PMID 22152474]; MDFI (IntAct/BioGRID/HPRD) [PMID 16189514]; MEOX2 (BioGRID) [PMID 32296183]; MOV10 (IntAct) [PMID 17353931]; MRM3 (IntAct) [PMID 17353931]; MRPL23 (IntAct) [PMID 17353931].
ATG12 interacts with MRPS23 (IntAct) [PMID 17353931]; MYC (BIND) [PMID 12808131]; NDUFAF4 (BioGRID) [PMID 34079125]; NLRP6 (BioGRID) [PMID 36223738]; NUMB (BioGRID) [PMID 34079125]; OCIAD1 (BioGRID) [PMID 34079125]; OTUD4 (IntAct/BioGRID) [PMID 17353931]; PHB2 (BioGRID) [PMID 34079125]; PLSCR1 (IntAct/BioGRID/HPRD) [PMID 16189514]; PMVK (HPRD) [PMID 11825910]; POP7 (IntAct) [PMID 17353931]; PSMD10 (BioGRID) [PMID 25905985]; PTK2 (BioGRID/HPRD) [PMID 16189514]; RAB33A (BioGRID) [PMID 33961781]; RAB33B (BioGRID) [PMID 33961781]; RALB (IntAct) [PMID 21241894]; RB1CC1 (IntAct/BioGRID) [PMID 17353931, 23392225, 35271311]; RIGI (IntAct/DIP) [PMID 17709747]; RNFT1 (BioGRID) [PMID 34079125]; RPL11 (BioGRID) [PMID 35271311]; RPL32 (BioGRID) [PMID 35271311]; RPL36 (IntAct) [PMID 17353931]; RPL38 (BioGRID) [PMID 35271311]; RPS12 (BioGRID) [PMID 35271311]; RPS29 (IntAct) [PMID 17353931].
ATG12 interacts with RPS8 (BioGRID) [PMID 35271311]; SCAMP1 (BioGRID) [PMID 34079125]; SERBP1 (IntAct) [PMID 17353931]; SERTAD1 (IntAct/BioGRID) [PMID 32296183]; SERTAD2 (IntAct/BioGRID) [PMID 32296183]; SF3A1 (IntAct/BioGRID) [PMID 17353931]; SF3B1 (IntAct/BioGRID) [PMID 17353931]; SH3BGRL (BioGRID) [PMID 34870550]; SLC12A2 (BioGRID) [PMID 34079125]; SLC6A15 (BioGRID) [PMID 34079125]; SNAP23 (BioGRID) [PMID 34079125]; SNRPB2 (IntAct) [PMID 17353931]; SNX5 (BioGRID) [PMID 34079125]; SNX6 (BioGRID) [PMID 34079125]; SUN2 (IntAct) [PMID 17353931]; TAF1 (BIND) [PMID 12808131]; TECPR1 (IntAct/BioGRID) [PMID 20562859, 22342342, 35271311]; TGM3 (IntAct) [PMID 17353931]; TPD52L2 (BioGRID) [PMID 34079125]; TRIM13 (BioGRID) [PMID 31375263]; ULK1 (BioGRID) [PMID 23392225]; VPS13A (BioGRID) [PMID 34079125]; WDFY3 (BioGRID) [PMID 20417604]; WIPI1 (IntAct) [PMID 23088497]; WIPI2 (BioGRID) [PMID 24954904, 30340022].
ATG12 interacts with XPO1 (BioGRID) [PMID 26673895].
ATG12 is in a complex with ATG16L1 (IntAct) [PMID 12665549, 14681455, 24553140]; ATG16L2 (IntAct) [PMID 12665549, 14681455, 24553140]; ATG5 (IntAct) [PMID 12665549, 14681455, 24553140, 25787994]; TECPR1 (IntAct) [PMID 14681455, 25787994].